# Vitamin B12 Metabolism(Homo sapiens)

Organism: Homo sapiens
Source: Harmonizome dataset WikiPathways Pathways 2014
Set type: pathway

Genes (54):
ABCA1, ALB, APOA1, APOB, APOE, CBLIF, CBS, CCL2, CCL5, CRP, CTH, CUBN, F2, F7, HBA1, HBA2, HBB, ICAM1, IFNG, IL1B, IL6, INS, INSR, LDLR, LOC100129518,
LRP2, MAT1A, MCEE, MMAB, MMUT, MPO, MTHFR, MTR, MTRR, NFKB1, NFKB2, PLAT, PLG, RELA, SAA1, SAA2, SAA2-SAA4, SAA3P, SAA4, SCARB1, SERPINA3, SERPINE1, SHMT2, SOD1, SOD2,
SOD3, TCN1, TCN2, TNF

Link: http://www.wikipathways.org/instance/WP1533_r82707
